Organism: Homo sapiens
Source: Human Phenotype Ontology gene annotations

Genes with this phenotype in their diseases (4):
- HACE1 (HECT domain and ankyrin repeat containing E3 ubiquitin protein ligase 1): Spastic paraplegia-severe developmental delay-epilepsy syndrome (ORPHA:464282, occasional)
- LMNA (lamin A/C): Restrictive dermopathy (ORPHA:1662, very frequent)
- MYH14 (myosin heavy chain 14): MYH14-related peripheral neuropathy-myopathy-hoarseness-hearing loss syndrome (ORPHA:397744, frequent)
- ZMPSTE24 (zinc metallopeptidase STE24): Restrictive dermopathy (ORPHA:1662, very frequent)

Phenotype: Structural foot deformity
A foot deformity resulting due to an abnormality affecting the bones of the foot (as well as muscle and soft tissue). In contrast if only the muscle and soft tissue are affected the term positional foot deformity applies.
Identifier: HP:0010219
Parent terms: is a Abnormal foot morphology
